# isoprenoid metabolic process

Organism: Sus scrofa
Source: Gene Ontology annotations
Aspect: biological process
Evidence codes: IEA electronic annotation

The chemical reactions and pathways involving isoprenoid compounds, isoprene (2-methylbuta-1,3-diene) or compounds containing or derived from linked isoprene (3-methyl-2-butenylene) residues.

Genes annotated directly: involved in, IEA (6):
BCO1, BCO2, GGPS1, NME1, PHYH, PLPP6

Further genes annotated to more specific terms (75):
A0A287APX3, A0A287B476, A0A287BB58, ABCA4, ADH1C, ADH4, AKR1B1, ALDH1A1, ALDH1A2, ALDH1A3, ALDH3A2, ALDH8A1, AWAT2, CLPS, COQ2, CRPPA, CYP1A2, CYP1B1, CYP26A1, CYP26B1, CYP26C1, CYP2D6, CYP2W1, DGAT1, DGAT2,
DHDDS, DHRS3, DHRS4, DHRS7, DHRS9, DPM1, DPM2, DPM3, FDFT1, FDPS, HMGCR, HMGCS1, HMGCS2, HSD17B6, LIPE, LOC100512656, LOC100512795, LOC100525350, LOC100625049, LOC100626199, LOC110259135, LOC110260333, LRAT, LSS, MVD,
MVK, PDSS1, PDSS2, PECR, PLB1, PMVK, PNLIP, PNPLA2, PNPLA4, RARRES2, RBP1, RBP4, RDH10, RDH11, RDH12, RDH13, RDH14, RDH16, RDH5, RDH8, RETSAT, RGR, RPE65, SDR9C7, TTR

Identifier: GO:0006720
Synonyms: isoprenoid metabolism
Parent terms: is a lipid metabolic process
Child terms with annotated genes: terpenoid metabolic process (69); isoprenoid biosynthetic process (25); isoprenoid catabolic process (8); polyprenol metabolic process (2); terpene metabolic process (2)
